phosphatidylinositol 3-kinase regulator activity
Homo sapiens, Gene Ontology annotations

Modulates the activity of a phosphatidylinositol 3-kinase (PI3K). Regulatory subunits can link a PI3K catalytic subunit to upstream signaling events and help position the catalytic subunits close to their lipid substrates.

Identifier: GO:0035014
Synonyms: phosphoinositide 3-kinase regulator activity; PI3K regulator activity
Parent terms: is a kinase regulator activity
Child terms with annotated genes: phosphatidylinositol 3-kinase activator activity (6); phosphatidylinositol 3-kinase inhibitor activity (7)
Aspect: molecular function
Evidence codes: IBA biological aspect of ancestor; IDA direct assay; IEA electronic annotation; ISS sequence or structural similarity

Genes annotated directly (6):
- WDR91 (WD repeat domain 91): enables, IBA
- ATG14 (autophagy related 14): enables, IBA
- AGAP2 (ArfGAP with GTPase domain, ankyrin repeat and PH domain 2): enables, IDA PMID:11136977
- KLF4 (KLF transcription factor 4): enables, IEA
- WDR81 (WD repeat domain 81): enables, IBA
- PIK3R1 (phosphoinositide-3-kinase regulatory subunit 1): enables, IDA (part of cellular response to insulin stimulus) PMID:27708159; IDA PMID:27708159; ISS

Further genes annotated to more specific terms (8):
FLT3, IRS2, PIK3IP1, PRKD1, RUBCN, SH3GLB1, TRIM27, WASHC1
